microRNA set: ATP5J2-PTCD1
Species: Homo sapiens
Database: miEAA, miRTarBase mature

microRNAs (17):
hsa-miR-149-5p hsa-miR-219b-5p hsa-miR-3692-5p hsa-miR-370-3p hsa-miR-4287 hsa-miR-4469 hsa-miR-4655-3p hsa-miR-4685-3p hsa-miR-4764-5p hsa-miR-5580-5p hsa-miR-6803-3p hsa-miR-6822-3p hsa-miR-6867-3p hsa-miR-6893-3p hsa-miR-7113-3p hsa-miR-760 hsa-miR-8057
